Organism: Homo sapiens
Source: miEAA, GO Annotations indirect mature

microRNAs (75):
- hsa-miR-10a-5p
- hsa-miR-1224-5p
- hsa-miR-124-3p
- hsa-miR-125a-3p
- hsa-miR-1267
- hsa-miR-1288-5p
- hsa-miR-129-5p
- hsa-miR-1295b-3p
- hsa-miR-1304-5p
- hsa-miR-130b-5p
- hsa-miR-132-3p
- hsa-miR-149-5p
- hsa-miR-15a-3p
- hsa-miR-18a-3p
- hsa-miR-203b-3p
- hsa-miR-26a-1-3p
- hsa-miR-26a-2-3p
- hsa-miR-30a-5p
- hsa-miR-30b-5p
- hsa-miR-30c-5p
- hsa-miR-30d-5p
- hsa-miR-30e-5p
- hsa-miR-3121-3p
- hsa-miR-3150b-3p
- hsa-miR-3164
- hsa-miR-3183
- hsa-miR-33a-3p
- hsa-miR-367-5p
- hsa-miR-378a-5p
- hsa-miR-3915
- hsa-miR-3934-5p
- hsa-miR-431-5p
- hsa-miR-4326
- hsa-miR-4421
- hsa-miR-4635
- hsa-miR-4680-5p
- hsa-miR-4689
- hsa-miR-4717-5p
- hsa-miR-4723-3p
- hsa-miR-4753-3p
- hsa-miR-4757-5p
- hsa-miR-4762-5p
- hsa-miR-4784
- hsa-miR-506-5p
- hsa-miR-526b-5p
- hsa-miR-5699-3p
- hsa-miR-5701
- hsa-miR-5704
- hsa-miR-574-5p
- hsa-miR-578
- hsa-miR-627-3p
- hsa-miR-628-5p
- hsa-miR-640
- hsa-miR-6731-3p
- hsa-miR-6744-3p
- hsa-miR-6769b-3p
- hsa-miR-6780a-3p
- hsa-miR-6790-3p
- hsa-miR-6817-3p
- hsa-miR-6820-3p
- hsa-miR-6821-3p
- hsa-miR-6858-5p
- hsa-miR-6867-5p
- hsa-miR-6873-3p
- hsa-miR-6878-3p
- hsa-miR-6881-3p
- hsa-miR-6888-5p
- hsa-miR-7110-3p
- hsa-miR-7111-3p
- hsa-miR-7158-3p
- hsa-miR-764
- hsa-miR-7855-5p
- hsa-miR-8055
- hsa-miR-892c-5p
- hsa-miR-99a-5p

microRNA set: lead ion binding (GO:0032791)
